# X-linked osteoporosis with fractures

Organism: Homo sapiens
Source: GenCC gene-disease validity submissions

Genes (1):
- PLS3 (plastin 3): definitive (x-linked, Ambry Genetics); strong (x-linked, Labcorp Genetics (formerly Invitae)) PMID:4088043 PMID:24088043; supportive (x-linked, Orphanet) PMID:24088043; definitive (x-linked, G2P) PMID:24088043 PMID:24616189; 1 more

Identifier: MONDO:0018315
